Organism: Arabidopsis thaliana
Source: Gene Ontology annotations
Aspect: biological process
Evidence codes: IDA direct assay

Genes annotated directly (1):
- FOLK (Phosphatidate cytidylyltransferase family protein): acts upstream of or within, IDA PMID:21395888

Further genes annotated to more specific terms (212):
AAO3, ABA1, ABA2, ABA3, ABA4, ACLA-1, AGL15, ANTR2, AT1G22190, AT1G26640, AT1G28100, AT1G31910, AT1G31950, AT1G33750, AT1G36060, AT1G48800, AT1G48820, AT1G57770, AT1G64680, AT1G66020, AT1G70080, AT1G72590, AT1G78480, AT1G78500, AT1G78620,
AT2G18620, AT2G21860, AT2G23230, AT2G23400, AT2G29710, AT2G36690, AT3G03990, AT3G14490, AT3G14510, AT3G14520, AT3G14530, AT3G14540, AT3G20160, AT3G24200, AT3G25810, AT3G29110, AT3G29190, AT3G29255, AT3G29410, AT3G29430, AT3G32030, AT3G32040, AT3G54250, AT4G20200, AT4G20210,
AT4G20230, AT4G36470, AT4G36770, AT5G06570, AT5G11240, AT5G17380, AT5G36130, AT5G44630, AT5G48110, AT5G51310, AT5G58660, AT5G58784, ATGA2OX1, ATGA2OX3, BARS1, BAS, BETA-OHASE 1, BETA-OHASE 2, BGLU18, bHLH093, CAMS1, CAS1, CCD1, CCD7, CCD8,
CDPMEK, CER9, CLA1, CPT, cPT1, cPT4, cPT5, cPT6, cPT8, cPT9, CRTISO, CTR1, CXE20, CYP705A1, CYP705A5, CYP706A3, CYP707A1, CYP707A2, CYP707A3, CYP707A4, CYP708A2, CYP711A1, CYP716A1, CYP716A2, CYP71A16,
CYP82G1, CYP88A3, CYP97A3, CYP97B3, D27, DPMS1, DPMS2, DPMS3, DXPS1, DXPS3, DXR, EFS, FCLY, FLDH, FPS1, FPS2, GA1, GA2, GA20OX1, GA20OX2, GA20OX3, GA20OX4, GA20OX5, GA2OX2, GA2OX4,
GA2OX6, GA2OX7, GA2OX8, GA3, GA3OX1, GA3OX2, GA3OX3, GA3OX4, GGPS1, GGPS2, GGPS3, GGPS4, GGPS6, GGR, GPS1, HDR, HDS, HMG1, HMG2, HMGS, HST, IM, IPP1, IPP2, ISPD,
ISPF, KAO2, LAS1, LBO1, LOI1, LUP1, LUP2, LUP5, LUT1, LUT2, LYC, MK, MRN1, MVD1, MYB62, NCED2, NCED3, NCED4, NCED5, NCED6, NCED9, NPQ1, PDS1, PDS3, PEN1,
PEN3, PES1, PES2, PHYB, PIL5, PPT1, PSY, REF6, RIF10, SPS1, SPS2, SQS1, SQS2, TED4, THAS1, TPS-CIN, TPS03, TPS04, TPS10, TPS12, TPS13, TPS14, TPS21, TS1, Tudor2,
UGT71B6, UGT71C1, UGT71C2, UGT71C3, UGT71C4, UGT71C5, UGT71D1, VTE1, XERICO, XK-2, Z-ISO, ZDS

GO term: isoprenoid metabolic process
The chemical reactions and pathways involving isoprenoid compounds, isoprene (2-methylbuta-1,3-diene) or compounds containing or derived from linked isoprene (3-methyl-2-butenylene) residues.
Identifier: GO:0006720
Synonyms: isoprenoid metabolism
Parent terms: is a lipid metabolic process
Child terms with annotated genes: terpenoid metabolic process (182); isoprenoid biosynthetic process (163); isoprenoid catabolic process (27); polyprenol metabolic process (12); terpene metabolic process (49)
